Renal agenesis
Homo sapiens, Human Phenotype Ontology gene annotations

Agenesis, that is, failure of the kidney to develop during embryogenesis and development.

Identifier: HP:0000104
Synonyms: Absent kidney; Missing kidney; Renal aplasia
Parent terms: is a Renal hypoplasia/aplasia
Child terms with annotated genes: Unilateral renal agenesis (108); Bilateral renal agenesis (10)

Genes with this phenotype in their diseases (127):
- ADA2 (adenosine deaminase 2): Diamond-Blackfan anemia (ORPHA:124, occasional)
- ANOS1 (anosmin 1): Kallmann syndrome (ORPHA:478, occasional)
- APC2 (APC regulator of Wnt signaling pathway 2): Sotos syndrome (ORPHA:821, very rare)
- ATRX (ATRX chromatin remodeler): alpha-thalassemia/impaired intellectual development syndrome, X-linked (OMIM:301040)
- CCDC141 (coiled-coil domain containing 141): Kallmann syndrome (ORPHA:478, occasional)
- CCNQ (cyclin Q): Syndactyly-telecanthus-anogenital and renal malformations syndrome (ORPHA:140952, frequent)
- CDON (cell adhesion associated, oncogene regulated): Microform holoprosencephaly (ORPHA:280200, occasional)
- CHD7 (chromodomain helicase DNA binding protein 7): CHARGE syndrome (OMIM:214800); Kallmann syndrome (ORPHA:478, occasional)
- CIT (citron rho-interacting serine/threonine kinase): microcephaly 17, primary, autosomal recessive (OMIM:617090)
- CPLANE1 (ciliogenesis and planar polarity effector complex subunit 1): orofaciodigital syndrome type 6 (OMIM:277170); Orofaciodigital syndrome type 6 (ORPHA:2754, occasional)
- CRIPTO (cripto, EGF-CFC family member): Microform holoprosencephaly (ORPHA:280200, occasional)
- DCC (DCC netrin 1 receptor): Kallmann syndrome (ORPHA:478, occasional)
- DHCR24 (24-dehydrocholesterol reductase): Desmosterolosis (ORPHA:35107, occasional)
- DHCR7 (7-dehydrocholesterol reductase): Smith-Lemli-Opitz syndrome (OMIM:270400)
- DISP1 (dispatched RND transporter family member 1): Microform holoprosencephaly (ORPHA:280200, occasional)
- DLL1 (delta like canonical Notch ligand 1): Microform holoprosencephaly (ORPHA:280200, occasional)
- DUSP6 (dual specificity phosphatase 6): Kallmann syndrome (ORPHA:478, occasional)
- EMX2 (empty spiracles homeobox 2): Kallmann syndrome (ORPHA:478, occasional)
- FAM149B1 (family with sequence similarity 149 member B1): Orofaciodigital syndrome type 6 (ORPHA:2754, occasional)
- FANCA (FA complementation group A): Fanconi anemia complementation group A (OMIM:227650)
- FANCB (FA complementation group B): Fanconi anemia complementation group B (OMIM:300514, 3/6); VACTERL with hydrocephalus (ORPHA:3412, very frequent)
- FANCC (FA complementation group C): Fanconi anemia complementation group C (OMIM:227645)
- FANCD2 (FA complementation group D2): Fanconi anemia complementation group D2 (OMIM:227646)
- FANCE (FA complementation group E): Fanconi anemia complementation group E (OMIM:600901)
- FBXO22 (F-box protein 22): Tayoun-Maawali syndrome (OMIM:621184, 2/4)
- FEZF1 (FEZ family zinc finger 1): Kallmann syndrome (ORPHA:478, occasional)
- FGF17 (fibroblast growth factor 17): Kallmann syndrome (ORPHA:478, occasional)
- FGF20 (fibroblast growth factor 20): Renal agenesis, bilateral (ORPHA:1848, very frequent)
- FGF8 (fibroblast growth factor 8): Microform holoprosencephaly (ORPHA:280200, occasional); Kallmann syndrome (ORPHA:478, occasional)
- FGFR1 (fibroblast growth factor receptor 1): Microform holoprosencephaly (ORPHA:280200, occasional); Kallmann syndrome (ORPHA:478, occasional)
- FGFR2 (fibroblast growth factor receptor 2): LADD syndrome 1 (OMIM:149730)
- FLRT3 (fibronectin leucine rich transmembrane protein 3): Kallmann syndrome (ORPHA:478, occasional)
- FLVCR1 (FLVCR choline and heme transporter 1): neurodevelopmental disorder with microcephaly, absent speech, and hypotonia (OMIM:621060, 1/1)
- FOXH1 (forkhead box H1): Microform holoprosencephaly (ORPHA:280200, occasional)
- FREM1 (FRAS1 related extracellular matrix 1): BNAR syndrome (ORPHA:217266, frequent); BNAR syndrome (OMIM:608980, 6/9)
- FREM2 (FRAS1 related extracellular matrix 2): Fraser syndrome 2 (OMIM:617666, 1/4)
- FUZ (fuzzy planar cell polarity protein): Caudal regression syndrome (ORPHA:3027, frequent)
- GAS1 (growth arrest specific 1): Microform holoprosencephaly (ORPHA:280200, occasional)
- GATA1 (GATA binding protein 1): Diamond-Blackfan anemia (ORPHA:124, occasional)
- GFRA1 (GDNF family receptor alpha 1): Renal agenesis, bilateral (ORPHA:1848, very frequent)
- GLI2 (GLI family zinc finger 2): Microform holoprosencephaly (ORPHA:280200, occasional)
- GREB1L (GREB1 like retinoic acid receptor coactivator): Renal agenesis, bilateral (ORPHA:1848, very frequent); renal hypodysplasia/aplasia 3 (OMIM:617805, 11/14)
- HEATR3 (HEAT repeat containing 3): Diamond-Blackfan anemia (ORPHA:124, occasional)
- HESX1 (HESX homeobox 1): Kallmann syndrome (ORPHA:478, occasional)
- HNF1B (HNF1 homeobox B): HNF1B-related autosomal dominant tubulointerstitial kidney disease (ORPHA:93111, occasional); Mayer-Rokitansky-Küster-Hauser syndrome type 2 (ORPHA:2578, very frequent)
- HOXD13 (homeobox D13): VACTERL/VATER association (ORPHA:887, frequent)
- HS6ST1 (heparan sulfate 6-O-sulfotransferase 1): Kallmann syndrome (ORPHA:478, occasional)
- IL17RD (interleukin 17 receptor D): Kallmann syndrome (ORPHA:478, occasional)
- INSL3 (insulin like 3): cryptorchidism (OMIM:219050)
- ITGA8 (integrin subunit alpha 8): Renal agenesis, bilateral (ORPHA:1848, very frequent)
- KIAA0753 (KIAA0753): Orofaciodigital syndrome type 6 (ORPHA:2754, occasional)
- KIF7 (kinesin family member 7): Orofaciodigital syndrome type 6 (ORPHA:2754, occasional)
- LRP4 (LDL receptor related protein 4): Cenani-Lenz syndactyly syndrome (OMIM:212780, 4/12)
- MAX (MYC associated transcriptional regulator X): polydactyly-macrocephaly syndrome (OMIM:620712, 1/3)
- MBTPS2 (membrane bound transcription factor peptidase, site 2): IFAP syndrome 1, with or without BRESHECK syndrome (OMIM:308205, 1/13)
- MKS1 (MKS transition zone complex subunit 1): Meckel syndrome, type 1 (OMIM:249000)
- NDNF (neuron derived neurotrophic factor): Kallmann syndrome (ORPHA:478, occasional)
- NEK8 (NIMA related kinase 8): Renal-hepatic-pancreatic dysplasia (ORPHA:294415, occasional)
- NODAL (nodal growth differentiation factor): Microform holoprosencephaly (ORPHA:280200, occasional)
- NPHP3 (nephrocystin 3): Renal-hepatic-pancreatic dysplasia (ORPHA:294415, occasional)
- NSD1 (nuclear receptor binding SET domain protein 1): Sotos syndrome (ORPHA:821, very rare)
- NSDHL (NAD(P) dependent 3-beta-hydroxysteroid dehydrogenase NSDHL): CHILD syndrome (ORPHA:139, very rare)
- OFD1 (OFD1 centriole and centriolar satellite protein): Orofaciodigital syndrome type 6 (ORPHA:2754, occasional)
- PBX1 (PBX homeobox 1): congenital anomalies of kidney and urinary tract syndrome with or without hearing loss, abnormal ears, or developmental delay (OMIM:617641)
- PDE6D (phosphodiesterase 6D): Orofaciodigital syndrome type 6 (ORPHA:2754, occasional)
- PHGDH (phosphoglycerate dehydrogenase): Neu-Laxova syndrome 1 (OMIM:256520)
- PIEZO2 (piezo type mechanosensitive ion channel component 2): Marden-Walker syndrome (ORPHA:2461, occasional)
- PIK3C2A (phosphatidylinositol-4-phosphate 3-kinase catalytic subunit type 2 alpha): oculocerebrodental syndrome (OMIM:618440, very rare)
- PROK2 (prokineticin 2): Kallmann syndrome (ORPHA:478, occasional)
- PROKR2 (prokineticin receptor 2): Kallmann syndrome (ORPHA:478, occasional)
- PTCH1 (patched 1): Microform holoprosencephaly (ORPHA:280200, occasional)
- PUF60 (poly(U) binding splicing factor 60): Intellectual disability-cardiac anomalies-short stature-joint laxity syndrome (ORPHA:508498, occasional); 8q24.3 microdeletion syndrome (OMIM:615583)
- RET (ret proto-oncogene): Renal agenesis, bilateral (ORPHA:1848, very frequent)
- RPL11 (ribosomal protein L11): Diamond-Blackfan anemia (ORPHA:124, occasional)
- RPL15 (ribosomal protein L15): Diamond-Blackfan anemia (ORPHA:124, occasional)
- RPL18 (ribosomal protein L18): Diamond-Blackfan anemia (ORPHA:124, occasional)
- RPL26 (ribosomal protein L26): Diamond-Blackfan anemia (ORPHA:124, occasional)
- RPL27 (ribosomal protein L27): Diamond-Blackfan anemia (ORPHA:124, occasional)
- RPL31 (ribosomal protein L31): Diamond-Blackfan anemia (ORPHA:124, occasional)
- RPL35 (ribosomal protein L35): Diamond-Blackfan anemia (ORPHA:124, occasional)
- RPL35A (ribosomal protein L35a): Diamond-Blackfan anemia (ORPHA:124, occasional)
- RPL5 (ribosomal protein L5): Diamond-Blackfan anemia (ORPHA:124, occasional)
- RPL8 (ribosomal protein L8): Diamond-Blackfan anemia (ORPHA:124, occasional)
- RPL9 (ribosomal protein L9): Diamond-Blackfan anemia (ORPHA:124, occasional)
- RPS10 (ribosomal protein S10): Diamond-Blackfan anemia (ORPHA:124, occasional)
- RPS15A (ribosomal protein S15a): Diamond-Blackfan anemia (ORPHA:124, occasional)
- RPS17 (ribosomal protein S17): Diamond-Blackfan anemia (ORPHA:124, occasional)
- RPS19 (ribosomal protein S19): Diamond-Blackfan anemia (ORPHA:124, occasional)
- RPS20 (ribosomal protein S20): Diamond-Blackfan anemia (ORPHA:124, occasional)
- RPS24 (ribosomal protein S24): Diamond-Blackfan anemia (ORPHA:124, occasional)
- RPS26 (ribosomal protein S26): Diamond-Blackfan anemia (ORPHA:124, occasional)
- RPS27 (ribosomal protein S27): Diamond-Blackfan anemia (ORPHA:124, occasional)
- RPS28 (ribosomal protein S28): Diamond-Blackfan anemia (ORPHA:124, occasional)
- RPS29 (ribosomal protein S29): Diamond-Blackfan anemia (ORPHA:124, occasional)
- RPS7 (ribosomal protein S7): Diamond-Blackfan anemia (ORPHA:124, occasional)
- SALL4 (spalt like transcription factor 4): Duane-radial ray syndrome (OMIM:607323)
- SDCCAG8 (SHH signaling and ciliogenesis regulator SDCCAG8): Bardet-Biedl syndrome 16 (OMIM:615993)
- SEMA3A (semaphorin 3A): Kallmann syndrome (ORPHA:478, occasional)
- SF3B2 (splicing factor 3b subunit 2): craniofacial microsomia 1 (OMIM:164210)
- SH2B1 (SH2B adaptor protein 1): Distal 16p11.2 microdeletion syndrome (ORPHA:261222, frequent)
- SHH (sonic hedgehog signaling molecule): Microform holoprosencephaly (ORPHA:280200, occasional)
- SIX3 (SIX homeobox 3): Microform holoprosencephaly (ORPHA:280200, occasional)
- SIX5 (SIX homeobox 5): branchiootorenal syndrome 2 (OMIM:610896, 1/4)
- SOX10 (SRY-box transcription factor 10): Kallmann syndrome (ORPHA:478, occasional)
- SPRY4 (sprouty RTK signaling antagonist 4): Kallmann syndrome (ORPHA:478, occasional)
- SRCAP (Snf2 related CREBBP activator protein): Floating-Harbor syndrome (ORPHA:2044, occasional)
- SUFU (SUFU negative regulator of hedgehog signaling): Microform holoprosencephaly (ORPHA:280200, occasional)
- TACR3 (tachykinin receptor 3): Kallmann syndrome (ORPHA:478, occasional)
- TBC1D24 (TBC1 domain family member 24): DOORS syndrome (OMIM:220500, occasional)
- TCTN3 (tectonic family member 3): Orofaciodigital syndrome type 4 (ORPHA:2753, occasional); Orofaciodigital syndrome type 6 (ORPHA:2754, occasional)
- TFAP2A (transcription factor AP-2 alpha): branchiooculofacial syndrome (OMIM:113620); Branchio-oculo-facial syndrome (ORPHA:1297, occasional)
- TGIF1 (TGFB induced factor homeobox 1): Microform holoprosencephaly (ORPHA:280200, occasional)
- TMEM216 (transmembrane protein 216): Orofaciodigital syndrome type 6 (ORPHA:2754, occasional)
- TMEM231 (transmembrane protein 231): Orofaciodigital syndrome type 6 (ORPHA:2754, occasional)
- TOPORS (TOP1 binding arginine/serine rich protein, E3 ubiquitin ligase): Orofaciodigital syndrome type 6 (ORPHA:2754, occasional)
- TP63 (tumor protein p63): ectrodactyly, ectodermal dysplasia, and cleft lip-palate syndrome 3 (OMIM:604292)
- TSR2 (TSR2 ribosome maturation factor): Diamond-Blackfan anemia (ORPHA:124, occasional)
- VANGL1 (VANGL planar cell polarity protein 1): Caudal regression syndrome (ORPHA:3027, frequent)
- WBP11 (WW domain binding protein 11): vertebral, cardiac, tracheoesophageal, renal, and limb defects (OMIM:619227, 2/9)
- WDR11 (WD repeat domain 11): Kallmann syndrome (ORPHA:478, occasional)
- WLS (Wnt ligand secretion mediator): Zaki syndrome (OMIM:619648, 1/9)
- WNT3 (Wnt family member 3): tetraamelia syndrome 1 (OMIM:273395, 2/3)
- WNT4 (Wnt family member 4): Müllerian aplasia and hyperandrogenism (ORPHA:247768, occasional); Mayer-Rokitansky-Küster-Hauser syndrome type 2 (ORPHA:2578, very frequent); SERKAL syndrome (OMIM:611812, 3/3); 1 more
- WNT9B (Wnt family member 9B): Renal agenesis, bilateral (ORPHA:1848, very frequent)
- ZIC2 (Zic family zinc finger 2): Microform holoprosencephaly (ORPHA:280200, occasional)
- ZIC3 (Zic family zinc finger 3): heterotaxy, visceral, 1, X-linked (OMIM:306955)
- ZMYM2 (zinc finger MYM-type containing 2): neurodevelopmental-craniofacial syndrome with variable renal and cardiac abnormalities (OMIM:619522, 2/19)

Further genes annotated to more specific terms (94):
- MED16 (mediator complex subunit 16)
- TRPV6 (transient receptor potential cation channel subfamily V member 6)
- STS (steroid sulfatase)
- PPP2R1A (protein phosphatase 2 scaffold subunit Aalpha)
- FAAP100 (FA core complex associated protein 100)
- ERCC8 (ERCC excision repair 8, CSA ubiquitin ligase complex subunit)
- GRIP1 (glutamate receptor interacting protein 1)
- IDH1 (isocitrate dehydrogenase (NADP(+)) 1)
- PYCR2 (pyrroline-5-carboxylate reductase 2)
- PDCD6IP (programmed cell death 6 interacting protein)
- ELN (elastin)
- PALB2 (partner and localizer of BRCA2)
- CPAP (centrosome assembly and centriole elongation protein)
- CDK5RAP2 (CDK5 regulatory subunit associated protein 2)
- COG6 (component of oligomeric golgi complex 6)
- TNXB (tenascin XB)
- SIX1 (SIX homeobox 1)
- PHC1 (polyhomeotic homolog 1)
- WARS1 (tryptophanyl-tRNA synthetase 1)
- PRKAR1A (protein kinase cAMP-dependent type I regulatory subunit alpha)
- KDM6B (lysine demethylase 6B)
- FANCL (FA complementation group L)
- CACHD1 (cache domain containing 1)
- XRCC4 (X-ray repair cross complementing 4)
- TMEM67 (transmembrane protein 67)
- NR6A1 (nuclear receptor subfamily 6 group A member 1)
- ASXL2 (ASXL transcriptional regulator 2)
- ATN1 (atrophin 1)
- MCPH1 (microcephalin 1)
- SARS1 (seryl-tRNA synthetase 1)
- PPFIBP1 (PPFIB scaffold protein 1)
- RAP1B (RAP1B, member of RAS oncogene family)
- KNSTRN (kinetochore localized astrin (SPAG5) binding protein)
- TRAPPC14 (trafficking protein particle complex subunit 14)
- H4C9 (H4 clustered histone 9)
- CTU2 (cytosolic thiouridylase subunit 2)
- ADGRG2 (adhesion G protein-coupled receptor G2)
- NUP37 (nucleoporin 37)
- TBXT (T-box transcription factor T)
- POR (cytochrome p450 oxidoreductase)
- SF3B4 (splicing factor 3b subunit 4)
- ALKBH8 (alkB homolog 8, tRNA methyltransferase)
- SASS6 (SAS-6 centriolar assembly protein)
- DYRK1A (dual specificity tyrosine phosphorylation regulated kinase 1A)
- PSKH1 (protein serine kinase H1)
- WDR83OS (WD repeat domain 83 opposite strand)
- ROBO1 (roundabout guidance receptor 1)
- GDF6 (growth differentiation factor 6)
- NCAPD3 (non-SMC condensin II complex subunit D3)
- PTPN11 (protein tyrosine phosphatase non-receptor type 11)
- HS2ST1 (heparan sulfate 2-O-sulfotransferase 1)
- ANKLE2 (ankyrin repeat and LEM domain containing 2)
- SON (SON DNA and RNA binding protein)
- TRAPPC10 (trafficking protein particle complex subunit 10)
- KYNU (kynureninase)
- CEP135 (centrosomal protein 135)
- SCAF4 (SR-related CTD associated factor 4)
- STIL (STIL centriolar assembly protein)
- NADSYN1 (NAD synthetase 1)
- CRELD1 (CRELD disulfide isomerase 1)
- DSTYK (dual serine/threonine and tyrosine protein kinase)
- COPB2 (coat protein complex I subunit beta 2)
- TXNL4A (thioredoxin like 4A)
- TAF13 (TATA-box binding protein associated factor 13)
- ASPM (assembly factor for spindle microtubules)
- PPP2R3C (protein phosphatase 2 regulatory subunit B''gamma)
- GLI3 (GLI family zinc finger 3)
- ERCC6 (ERCC excision repair 6, chromatin remodeling factor)
- THOC6 (THO complex subunit 6)
- PIK3CD (phosphatidylinositol-4,5-bisphosphate 3-kinase catalytic subunit delta)
- CEP152 (centrosomal protein 152)
- ANKRD17 (ankyrin repeat domain 17)
- CDK6 (cyclin dependent kinase 6)
- CENPE (centromere protein E)
- TBX1 (T-box transcription factor 1)
- KCTD1 (potassium channel tetramerization domain containing 1)
- ALDH18A1 (aldehyde dehydrogenase 18 family member A1)
- TMCO1 (transmembrane and coiled-coil domains 1)
- GNB2 (G protein subunit beta 2)
- WDR62 (WD repeat domain 62)
- MCM7 (minichromosome maintenance complex component 7)
- MFSD2A (MFSD2 lysolipid transporter A, lysophospholipid)
- EYA1 (EYA transcriptional coactivator and phosphatase 1)
- RTTN (rotatin)
- CFTR (CF transmembrane conductance regulator)
- CDC42 (cell division cycle 42)
- METTL5 (methyltransferase 5, N6-adenosine)
- KNL1 (kinetochore scaffold 1)
- GATA3 (GATA binding protein 3)
- FBLN5 (fibulin 5)
- KDM2B (lysine demethylase 2B)
- RCC1 (regulator of chromosome condensation 1)
- LMBRD1 (LMBR1 domain containing 1)
- KIF14 (kinesin family member 14)
